Transcription factor: TET3 (tet methylcytosine dioxygenase 3)
Species: Homo sapiens
Database: ChEA3 tissue library, fibroblast
Content: genes co-expressed with the factor in samples of this tissue

Co-expressed genes (300):
ZNF609, EP300, CHD8, NSD1, ADGRL1, MED13, UBR4, MTOR, TCF20, KDM5B, SLC38A1, HIPK1, UBR5, GOLGA2P7, KIF1B, RBM33, DDX17, MAML1, RMND5A, LRBA, SEPTIN3, ADCY1, KIF1A, KMT2C, SCAMP5,
ROBO1, GTPBP1, REPS1, KMT2A, SMCR8, HECTD4, FAT3, ALMS1, CELF1, HUWE1, BRSK1, LMTK2, CNOT1, DICER1, BCL9, RC3H2, CLASP2, CHD6, TET1, XPR1, KIF5C, ADAM22, NELL2, JMJD1C, CRKL,
ZDBF2, BIRC6, LAPTM4B, RALGAPB, CLASP1, ANKRD17, CHD4, AFF4, GRK3, ATP8A1, SETD5, ATF7IP, HERC1, ARID1A, NAP1L2, SPTBN1, CELSR3, AFDN, FEM1B, FNBP1L, GTF3C1, DIP2B, ASPNAT, KDM1A, MATR3,
POU2F1, ITPR1, ARHGAP32, MSL2, ATXN1L, PCDHAC1, PANK3, LRRC4B, PPM1L, LMTK3, KIF21A, COL25A1, CDS1, WDFY3, MGA, SMG1, HOMER1, FBXO41, TAOK1, PHF3, DIP2C-AS1, ARFGEF1, TET2, PUM1, FAM131B,
NBEA, ASH1L, BTAF1, NLK, NUFIP2, ITPR2, RALGAPA1, NUP98, ZNF532, FOXK1, DUSP8, KMT2D, SLC23A2, GRIP1, RBM12, POGZ, NF1, FTLP4, STK35, TTBK1, HCFC1, NCOA1, CYFIP2, ZBTB37, LRRC8B,
CDK12, MYSM1, RANBP2, PRPF8, ZNF776, SPTBN2, PODXL2, SCAF8, RP4-631H13.6, YWHAG, RPL5P13, BMF, ZMYM2, CCDC85C, AEN, DOT1L, PRKDC, MEX3A, ZNF608, KDM5C, DYRK1A, MBTD1, AMER1, DENND11, XKR7,
CAND1, HIVEP2, DCLK1, POLR1A, RYR2, ICE1, SFPQ, WAC, DUSP16, PHLPP1, RLF, AGO2, PEG10, NR2C2, CHST11, AKAP8L, PDE3A, RCC2, ZNF462, ARID2, KRTAP5-2, HLA-DPA1, MAP3K9, LRP6, SNRNP200,
RFX7, JPH3, ADAR, SUGP2, AC006461.2, AMBRA1, CAMK4, PRRC2B, ABLIM1, CA11, ADGRB2, ACACA, CRY2, CERS6, DOCK3, CNTN1, AGAP1, TJP1, FBXL19, OGDHL, R3HDM2P1, USP9X, MEX3C, AL662852.1, AL929561.1,
BX248413.1, CR388407.1, CR547123.1, CR933783.1, HELZ, TOP2B, CSRNP3, EIF4EBP2, SMARCC1, FOXK2, SLAIN1, TRRAP, DIDO1, HNRNPU, DGKD, DTX3, SF3B1, ITM2A, CCND2, EPB41, CBL, SPTAN1, AREL1, BCR, RP11-90P5.1,
LRIG1, HIVEP1, PRRC2C, STRN, LUZP1, TAS2R19, PPM1H, ARVCF, DUSP26, PIK3C2B, ZXDC, FGD6, STRBP, CTNNB1, SRRM2, IGFBP2, DIPK1B, PPP1R12B, YTHDC1, CLCN4, CACHD1, SBF2, ATF4, BRAF, FAM171A2,
EFNA3, SLC29A2, XPO4, RIMBP2, ZNF687, BRSK2, VANGL2, BRWD3, TNIK, NCOA7, FAM169A, PPM1E, CHD7, NUP153, MED12L, HIC2, ZNF423, EEF1DP2, ZKSCAN8, CLCN5, TNRC6A, BPTF, BRD2, HTT, ARL5B,
CREBZF, KSR1, RBM15, SESN3, TRIM9, ADNP2, DHX9, KLHL15, DYNC1H1, AP1G1, TCEAL2, SMG1P1, TMEM151B, ADGRL2, GPRIN3, TNKS, RP11-402J6.3, PPP2R2B, LINGO1, ADGRB3, SYT1, AC003989.3, SART3, TMEM132B, MTMR9
